GO term: photoreceptor inner segment
Species: Canis lupus familiaris
Database: Gene Ontology annotations
Description: The inner segment of a vertebrate photoreceptor containing mitochondria, ribosomes and membranes where opsin molecules are assembled and passed to be part of the outer segment discs.
Identifier: GO:0001917
Parent terms: is a cellular anatomical structure
Child terms with annotated genes: photoreceptor inner segment membrane (1)
Aspect: cellular component
Evidence codes: IBA biological aspect of ancestor; IDA direct assay; IEA electronic annotation; ISS sequence or structural similarity

Genes annotated directly (3):
- CCDC66 (coiled-coil domain containing 66): is active in, IBA | located in, IDA PMID:19777273; IEA
- EPB41L5 (erythrocyte membrane protein band 4.1 like 5): located in, IEA; ISS
- SAG (S-antigen visual arrestin): located in, IEA | is active in, IBA

Genes annotated directly: located in, IEA (35):
ADGRV1, AIPL1, ARR3, BBS4, CEP250, CERKL, CFAP418, CIB2, CRB1, CROCC, DNM3, EPB41L4A, EPB41L4B, FAM161A, GUK1, HKDC1, IDH3G, IMPG1, KIFAP3, MAGI2, MAK, MYO7A, PTPN3, PTPN4, RD3,
RDH11, RDH12, RHO, ROM1, RP1, RS1, SLC2A1, SNAP25, USH1C, WHRN

Genes annotated directly: is active in, IBA | located in, IEA (7):
GNAT2, GUCA1A, GUCA1B, MYO3A, MYO3B, PCARE, USH1G

Genes annotated directly: located in, ISS; IEA (4):
- GNAT1 (G protein subunit alpha transducin 1)
- RCVRN (recoverin)
- PRPH2 (peripherin 2)
- PDC (phosducin)
